Transcription factor: POU3F2 (POU class 3 homeobox 2)
Species: Homo sapiens
Database: ChEA3 tissue library, liver
Content: genes co-expressed with the factor in samples of this tissue

Co-expressed genes (299):
SKOR2, NOVA2, STUM, FOXB2, ZFHX3, POU3F3, SP8, FEZF2, HMGB3, ZIC5, TAS2R41, RP11-424I3.1, TSPAN7, RPL18AP14, KRT19P4, ANKRD30BL, HS3ST4, CR848007.5, RP11-703P11.1, NPAS3, CPEB2, FOXF2, OR13C4, TUBBP10, GSG1L,
NPM1P11, OR13C1P, RP3-377O6.2, HIGD1AP6, RNFT1P2, RP4-808O4.2, CXXC4, NMNAT1P1, REPS2, CTD-2265D6.2, ELOA3DP, ERVW-1, NCAM2, NKX2-3, HOXC12, AC104772.1, RP4-631H13.5, CH17-472G23.4, RP11-459O16.7, RP11-118B18.3, RP11-404G16.2, AC006994.1, BRWD1P2, ADRA1A, ANKRD20A7P,
TSHR, RP11-511B23.4, RP11-312P21.2, RTTN, CUL3, RP11-427P5.2, HNRNPA1P29, MEX3D, RPL7AP15, OR13C3, MTND4P19, TRAJ58, RP11-407P18.1, AC006499.1, CHCHD2P5, OR13C9, AL133247.3, CTD-2553L13.7, LPA, FNIP2, RP11-268G12.2, PSD3, MAP1LC3BP1, RPSAP72, MRPL57P6,
THUMPD3P1, GAPDHP16, AC009541.1, TENM2, SLCO1B7, PPP1R11P2, PIK3C2G, RP1-209B9.2, MTCYBP23, GPM6BP1, GPM6BP2, RP11-214O14.1, EXOC3, SOX5, PALM2AKAP2, SERBP1P6, AC104651.3, ONECUT2, RP11-275N1.3, RASGEF1C, RP3-419C19.2, THAP12P7, AR, POLR2CP1, PIK3R1,
RP11-299A16.1, GCNT1P3, RP1-92C4.1, SNX18P5, RP11-959F10.6, VTA1P2, PKP4P1, KRT17P8, KCNT2, TYRO3P, KLF15, PPP1R14BP5, PTPN2P2, RP11-272L13.2, RP11-496B10.1, RP11-420B22.2, CCNB1IP1P1, YBX1P3, AC006499.4, OR10AC1, PDE4DIP, QRSL1P1, NDUFA8P1, RP11-925D8.1, RP11-317M22.1,
RP11-472F19.1, RP11-183E9.2, C11orf42, EFCAB3, CR769776.3, NFIA, IGSF5, RP11-403E24.1, B4GALNT2, SIK3, FNDC9, ARL2BPP8, RP11-702L6.1, ACNATP, CTD-3116E22.6, SPATA31G1, RP11-925D8.3, SF3A3P1, HMGB3P9, INVS, NPHP3-ACAD11, LLNLF-18A12.1, RP11-297K7.1, AKR1C5P, AC022819.1,
ITPR2, LRRTM3, RP1-95L4.2, COX6B1P4, MEGF11, ARHGEF26, SNRPCP15, ST8SIA3, PHLDB2, RPL17P25, RP11-673D15.9, LDLRAD4, RPL12P36, POU5F1P5, SHOC1, ATP8A2P2, DNAJC19P1, CTC-287O8.1, NKAIN3, CHRM5, RP1-145M24.1, TRAJ24, RP11-397K18.1, FOXO1, HMGB3P21,
RNF152, RP11-439E19.6, CTD-2197M16.1, OR5AN1, APBA1, NIP7P3, KIAA0825, TIGD1, NEK10, DUTP1, AC002127.2, FYTTD1P1, RP11-373N22.4, TRPM7, FABP5P15, CTD-2266L18.1, ZNF471, LPAL2, SRD5A1, PURA, MESTP1, TAS2R3, NR3C2, AC003989.4, REDIC1,
CUX2, RP11-484L7.2, RP11-557J10.3, RPS4XP18, TPRG1, MOGAT1, AC004022.8, AC096949.1, LAP3P1, ZNF780A, SLC22A25, EIF2S2P2, CAPS2, PGAP1, RP11-289A15.1, IL1RAP, RP4-682C21.2, RP11-17E4.1, DISP2, RP11-647O20.1, CICP3, CTD-2024I7.1, RP11-176H8.1, METTL25, RP4-655L22.5,
MYCBP2, HSPE1P11, ATXN1, ATP1B1P1, ESPNP, PRKAG3, FRRS1, TMCC1P1, COL25A1, GXYLT1P5, RP11-580P21.1, RP1-76C18.1, UNC80, NANOGP4, HECW2, PGAM1P4, RP5-836E8.1, AP002962.1, PDZD8, SLC1A2, SNRPGP4, RP11-767N6.2, CTD-2560C21.1, RPL7L1P10, ZBTB20,
ERVFRD-1, FBXO15, RP11-631M21.7, RP11-809N8.6, RYKP1, CTD-2014N11.3, NBEAL1, RP1-85D24.4, STK33, MTND5P32, SYNE1, KLF12, CFAP57, MON2, OR4F16, OR4F29, CLDN20, NBPF12, RP11-15J10.8, SCGB2B2, TAS2R60, KATNBL1P5, SEC63P1, EEF1B2P5, RPL7P46,
DPYD, TBC1D32, RP11-666F17.2, RALGAPA2, OLA1P1, FAM151B, HSP90B2P, RP11-470B22.1, CYP2C19, RNF11P2, MTND3P12, C12orf60, RP11-452J6.2, PTPRS, ADGRA3, SLC10A5, PRELID1P3, UTY, INS, ANKAR, CTNNA3, DNAH11, AP001187.11, RMND5A
